Organism: Gallus gallus
Source: Gene Ontology annotations
Aspect: molecular function
Evidence codes: IEA electronic annotation

Genes annotated directly: enables, IEA (10):
A0A8V0ZQH1, ENAH, KIF20B, LOC107049672, PRRG4, RAPGEF2, SCNN1A, SCNN1B, SCNN1G, TRAF4

GO term: WW domain binding
Binding to a WW domain of a protein, a small module composed of 40 amino acids and plays a role in mediating protein-protein interactions via proline-rich regions.
Identifier: GO:0050699
Parent terms: is a protein domain specific binding
